# serine C-palmitoyltransferase activity

Organism: Bos taurus
Source: Gene Ontology annotations
Aspect: molecular function
Evidence codes: IBA biological aspect of ancestor; IEA electronic annotation; ISS sequence or structural similarity

Catalysis of the reaction: L-serine + H+ + palmitoyl-CoA = 3-dehydrosphinganine + CO2 + CoA.

Genes annotated directly (5):
- SPTLC1 (serine palmitoyltransferase long chain base subunit 1): enables, IEA; ISS; IBA
- SPTLC2 (serine palmitoyltransferase long chain base subunit 2): enables, IEA
- SPTLC3 (serine palmitoyltransferase long chain base subunit 3): enables, IEA
- SPTSSA (serine palmitoyltransferase small subunit A): contributes to, IBA | enables, ISS; IEA
- SPTSSB (serine palmitoyltransferase small subunit B): contributes to, ISS; IBA; IEA

Identifier: GO:0004758
Parent terms: is a C-palmitoyltransferase activity
